# protein binding bridging

Organism: Homo sapiens
Source: miEAA, miRPathDB GO Molecular function mature

microRNAs (12):
hsa-miR-34a-5p, hsa-miR-203a-3p, hsa-miR-429, hsa-miR-92a-3p, hsa-miR-200b-3p, hsa-miR-149-5p, hsa-miR-5008-5p, hsa-miR-126-3p, hsa-miR-583, hsa-miR-103a-3p, hsa-miR-218-1-3p, hsa-miR-324-3p
